Organism: Homo sapiens
Source: Enrichr library Rare Diseases AutoRIF ARCHS4 Predictions
Set type: genes associated with a disease
Resource: https://amp.pharm.mssm.edu/geneshot/

Genes (200):
GJB3, BPIFC, KRT78, FOXN1, LCE2A, CALML3, KLK7, DEFB4A, RARG, KRT4, GLTP, HAL, AWAT2, ENDOU, LAMB3, LAMC2, KRT75, SACK1G, FERMT1, LCE2B, SPRR2D, SERPINB5, KLK10, LY6D, A2ML1,
KRT14, KRT79, FLG, CDSN, SH3RF2, PPL, WFDC12, SPINK5, LCE2C, JUP, DSC1, ZNF750, KPRP, KRT15, ARHGEF4, COL17A1, EPHX3, PKP1, NDRG1, DSC2, CERS3, AADACL2, GJB5, SFN, DSG1,
SDR16C5, SLC10A6, SACK1B, PROM2, CLDN1, S100A7A, IFFO2, S100A7, S100A14, GJB4, WFDC5, PLA2G4E, RP1-20N18.10, POF1B, CSTA, RDH12, KCNK7, LORICRIN, DEFB4B, LCE1F, CYSRT1, KLK8, LAD1, TP63, CWH43,
SPRR1B, SERPINB4, IVL, KRT6C, PLCH2, KRT6A, LY6G6C, KRT10, ALOXE3, IL20RB, ALOX12B, LCE1A, PNLIPRP3, KLK12, LGALS7, CALML5, SERPINB12, FGFBP1, TNS4, C1orf116, KRT2, KLF5, PSAPL1, PLA2G4F, PTHLH,
KRT13, CRYBG2, KLK13, SERPINB7, SPINK7, LCE3E, KCTD11, CAPNS2, EPS8L1, GRHL3, LCE1B, SPRR2F, PLA2G2F, CLTB, FLG2, SBSN, RAB25, AHNAK2, SACK1C, CBLC, CDH3, GSDMA, SPRR2A, LCE3D, SLURP1,
DSC3, SULT2B1, KRT16P3, GPR87, TGM3, DUOXA1, SCEL, LCE1E, EVPL, SDR9C7, ANXA8, DSP, RNASE7, LCE6A, LCE5A, KRT17, SERPINA12, IRF6, DMKN, KPLCE, TRIM29, SDC1, SPRR2B, ALS2CL, AQP3,
CASP14, HR, LCE1C, KRT5, PGLYRP3, SPRR2E, SPRR1A, TGM1, CRNN, ANXA8L1, RNF39, CST6, MAB21L4, NECTIN1, GJB6, TACSTD2, IL36G, KRTDAP, LYPD3, FAT2, RHCG, KRT6B, KRT16, PI3, CARD18,
KRT1, KLK5, CTC-518B2.8, SPRR2G, LCE2D, GJB2, PGLYRP4, CLCA2, FAM25A, NCCRP1, PKP3, CRCT1, SERPINB13, ASPRV1, TMPRSS11D, DSG3, ADGRF4, ABCA12, PERP, KRT77, CNFN, IL37, MUC21, IL36RN, LGALS7B

Set: Ainhum
